EIF4E messenger RNA (EIF4E mRNA)
Therapeutic Target Database, literature-reported target

Gene: EIF4E
Synonyms: mRNA capbinding protein (mRNA); mRNA cap-binding protein (mRNA); eIF4F 25 kDa subunit (mRNA); eIF4E (mRNA); eIF-4F 25 kDa subunit (mRNA); eIF-4E (mRNA); Eukaryotic translation initiation factor 4E (mRNA); EIF4F (mRNA); EIF4EL1 (mRNA)
Class: mRNA target
Function: Component of the CYFIP1-EIF4E-FMR1 complex which binds to the mRNA cap and mediates translational repression. In the CYFIP1-EIF4E-FMR1 complex this subunit mediates the binding to the mRNA cap. Recognizes and binds the 7-methylguanosine-containing mRNA cap during an early step in the initiation of protein synthesis and facilitates ribosome binding by inducing the unwinding of the mRNAs secondary structures.

Drugs by highest clinical status
Investigative: 7-Methyl-Guanosine-5'-Triphosphate (inhibitor); 7n-Methyl-8-Hydroguanosine-5'-Diphosphate (inhibitor); 7-Methyl-Gpppa (inhibitor)
